# NAVITOCLAX

Organism: Homo sapiens
Source: Harmonizome dataset DGIdb Drug Targets 2026
Set type: drug
Association: protein-drug associations by data aggregation and curation
Measurement: association by data aggregation

Genes (14):
BCL2L2, BCL2L1, BCL2, CCND1, BRAF, NRAS, FGFR2, ALK, PTEN, PIK3CA, TP53, YES1, POLI, POLK

Link: https://dgidb.org/results?searchType=drug&searchTerms=NAVITOCLAX
